DUT
Homo sapiens, Harmonizome dataset Pathway Commons Protein-Protein Interactions

deoxyuridine triphosphatase. This gene encodes an essential enzyme of nucleotide metabolism. The encoded protein forms a ubiquitous, homotetrameric enzyme that hydrolyzes dUTP to dUMP and pyrophosphate. This reaction serves two cellular purposes: providing a precursor (dUMP) for the synthesis of thymine nucleotides needed for DNA replication, and limiting intracellular pools of dUTP. Elevated levels of dUTP lead to increased incorporation of uracil into DNA, which induces extensive excision repair mediated by uracil glycosylase. This repair process, resulting in the removal and reincorporation of dUTP, is self-defeating and leads to DNA fragmentation and cell death. Alternative splicing of this gene leads to different isoforms that localize to either the mitochondrion or nucleus. A related pseudogene is located on chromosome 19. [provided by RefSeq, Jul 2008] (NCBI Entrez Gene Database, 1854)

Link: http://www.ncbi.nlm.nih.gov/gene/1854
Set type: interacting protein
Association: protein-protein associations from low-throughput or high-throughput protein-protein interaction data
Measurement: association by data aggregation

Genes (814):
TUFM, MCM4, POLR1A, ARPC1A, RFC4, RPS17, PSPC1, UBB, RPL8, RPL4, GTPBP4, CTSD, SMARCA4, PLOD1, ATG3, RPL26L1, SSBP1, NEXN, ARG1, NIF3L1, HNRNPH2, ANKFY1, ACTR3, DPF2, PRKDC,
HSPA1L, TUBA4A, WDR77, GPC4, NEK9, H1-2, PAICS, PKP1, RPS7, RPL34, RPLP2, TAGLN2, H3C2, KCNH2, DNAJB1, NIPSNAP2, AP2A1, FUS, RPS15A, LRRC15, SMC1A, CBLB, TRIM21, NPM1, PAWR,
RUVBL2, TMC1, EIF4A3, PPP1CB, RNMT, WDFY3, RFC1, RBM14, STRBP, TEFM, SRRM2, ELAVL1, CHTOP, FLCN, SVIL, RRP1, C1QBP, PSMB1, SRSF11, ACTN1, XRN2, IGF2BP1, SAFB2, MRPL14, KRT6C,
RPL23, PSMB5, GARS1, LMNA, KRT33B, GPC6, UBA52, RPS18, NUDT21, AIFM1, PRPF6, SDHA, KRT1, RPL18, AP2M1, SNRPE, PGAM2, RPL26, RAB33B, PDIA6, MOV10, GSTM1, NONO, HTRA1, SERPINB4,
BRIX1, TMED10, RPS14, EXOSC10, AP2S1, RPS20, GSTM3, SERPINH1, YWHAE, POFUT2, GRB2, TNRC6B, EEF1A2, S100A6, AHSA1, RPS16, SF3B4, VTN, ATP5F1A, POLD1, H2AC4, RRS1, EXOSC9, PFN2, HAT1,
TPI1, SLC25A5, FLII, MSH6, PGK1, TBC1D2B, KEAP1, RPL22, SPECC1L, RPS23, LIMA1, CYP4Z2P, ARPC5, HSP90AA2P, CTSA, YBX1, TPM1, SRSF4, AAK1, DDOST, RPL37A, ANXA6, HSPA7, GDI2, TGM1,
CCT2, CTTN, NEDD4, HSP90AB1, GRSF1, ACAT1, ANXA7, KRT75, UNC80, KRT80, KRT13, PPP1CC, PYGL, PPP1R12A, AMPD1, VSIG8, HSPH1, H4C6, ACACA, YTHDF2, H2AZ2, FNIP1, PDHB, KRT14, TFG,
YAE1, DDX39B, KDM4A, KRT7, COXFA4, SSB, RPL24, TRA2A, RPL23A, TRRAP, DDX3X, HSPA9, RPF2, BCKDHA, CACYBP, HNRNPF, KRT35, RPL10, EEF1B2, PURA, UBL4A, SYNCRIP, ALYREF, KRT77, YBX3,
GFAP, RPS25, MTHFD1, SERPINB13, ACTN4, HSPA8, H2AC19, G3BP2, PABPC1, XRCC6, ESRRA, GAPDH, RDX, PCBD1, TUBB4B, RPL7L1, RPL5, DHX30, RBBP4, VIM, GART, TCP1, HNRNPA1, RBM39, PSMA6,
RPL38, ALDOC, ITPR3, CORO1B, RPTN, POLR2A, LUC7L2, ABLIM1, KRT3, POF1B, LETM2, PSMC3, LIN7A, EBNA1BP2, STIP1, UBA5, DNAJA2, EZR, RPL3, CAPZB, UACA, MYH14, G3BP1, PEBP1, PRMT1,
GTF2I, EIF2AK2, GABARAP, RAB39A, KRT5, KRT16, RPS3, CD59, ESR1, CLIC1, LYAR, TAOK2, CDK1, SRP9, RPL10A, ANXA4, EXOSC2, DDX24, SHMT2, RPL21, IGHG2, CAD, S100A11, PWP1, RBBP6,
ZNF510, WDR5, SRRT, HADHB, LUZP1, PRDX2, LGALS7B, RPL35A, S100A16, BCAS2, GUCY2F, SLC25A6, PLS3, CBS, RPL7, RPS24, PPP6R3, WDR45B, DNAJC10, PSME3, AHCY, PRKAA1, STBD1, EIF5A2, KRT71,
H2BC21, RPL19, NUP88, HNRNPDL, FTO, NAP1L1, SRSF10, SSR4, TUBB1, PABPN1, KRT24, U2AF2, WBP2, PRPF39, HSP90B1, AAMP, SEC24A, HNRNPR, DHX36, PPP2R2B, ATP5F1B, NACA, TIAL1, PDIA3, DOK1,
SNRPF, HSPA6, RAB15, RPLP0, PHB2, MIF, C8orf33, PDCD6, CPSF6, ATP5F1C, RCBTB1, UBC, WDR62, S100A8, VAV3, SFN, DST, IMPDH2, VAV2, RPS13, THRAP3, HNRNPA3, DHX15, MYO1A, HNRNPK,
SMARCC1, ALDH3A2, LANCL1, AGL, PRPF38B, PPP1R9B, CALML5, SNRPB, WDR11, GSN, NIPSNAP1, TGM3, HNRNPH3, SNRNP200, MCM7, RPS3A, ACADM, VDAC2, CFL2, RPS11, RPL10L, HSP90AA1, KBTBD6, ALB, FLNB,
ACTG1, ZNF638, YWHAB, TTBK2, SNRPA, PABPC4, CIRBP, CRKL, RPS2, ACOX1, RTCB, MYO3B, NUDT18, SYNPO, POLA1, MYL12A, YTHDC2, SF3B3, AZGP1, ESRRG, KRT8, SHC1, EFTUD2, CANX, DDB1,
PPP3CB, RBMXL2, FAU, DYNLL1, U2SURP, ENO1, DSC2, DAPK3, MDH2, RPL36, RPL14, DDX1, RFC5, ACTB, HSPA4L, HNRNPM, NAP1L4, LRRFIP2, PRPH, TXN, DHX57, DHX9, FAM91A1, MYO1B, PRRC2C,
DLAT, EXOSC1, ACTR2, RBM4B, CDC5L, EEF1G, P4HB, AHNAK, C18orf32, FBL, GM2A, ACTBL2, HSPA1B, RPL6, DCD, RSL1D1, GABARAPL1, NME1, RAB7A, GPI, NIP7, HSPA4, TIA1, DSG1, CALR,
MYH10, SRSF3, DSP, KRT6B, RPL27A, RPS19, RPL31, SF3B1, PRDX1, CKAP4, RO60, RPL12, ECH1, HADHA, KYAT3, ARPC2, RPS9, KRT85, NUDT1, PHB1, ABLIM3, ACTG2, PPA1, ATG4B, PPARA,
RPL13, MTPN, HSD17B10, CCT7, PACS1, SERBP1, PRPF19, TUBA1B, ATG16L1, TEX10, SEC24B, CCM2L, RPL28, IPO5, SPTBN1, RCC2, RACGAP1, ARPC4, HNRNPC, CCT4, SERPINB2, EPRS1, PAIP2, PCBP2, TP53,
HACD3, DNAJA1, RPL11, SNRPD2, SCIN, RANBP6, IPO7, GLA, GYS1, S100A9, HSPE1, NOC3L, TRAP1, MATR3, PLEKHF2, PKM, CSTA, GTF3C3, PPP3CA, HSDL2, SEC23A, RUVBL1, RHOB, KRT18, EIF5A,
BCL2L2-PABPN1, RAE1, MYL6, PRKAG1, HSD17B4, HYOU1, MYO1C, TUBA1C, DNAAF4, TUBB2A, PSMC4, PLEC, AP2B1, MYO18A, CUL1, RPS4X, SAMHD1, KRT76, ACTC1, TRIM45, MARS1, PTBP1, STRAP, RBBP7, NUP214,
CLTCL1, HP1BP3, ANXA2, SMU1, SNRNP27, CNN3, HPRT1, RPS8, SMARCA5, ZC3HAV1L, NUDT16L1, IGF2BP2, ATP5PO, TENM3, FSCN1, LARP1, EEF2, SMARCC2, LGALS3BP, DDX27, ALDH2, NFKB1, MYBBP1A, CAT, CCT8,
SEC23B, SNRPD3, SNRPC, RAB11FIP5, TARDBP, DDX17, DAZAP1, SLK, SRSF7, NXF1, FLG2, YWHAZ, DDX21, HNRNPA2B1, CLTC, IQGAP1, SPATA2, PIP, TUBB3, KRT6A, MPP2, PRDX3, CKB, EEF1A1, ATG7,
DYNC1LI1, RPS26, TPM2, EXOSC3, POLR2E, PPARD, TSR2, MYH9, FASN, TBC1D15, IGHM, MPRIP, RPL18A, KRT2, SLC25A3, PSMB2, DLD, RPL15, PRKCZ, GH1, RAI14, PPP2CA, AGO2, RPS28, HNRNPA0,
KHSRP, TUBB, PTPN11, CDSN, IGF2BP3, SERPINB3, SRP14, CSTB, GYG1, SPTAN1, MAP1B, HSPB1, NBR1, ARF1, IGKV1-5, ZC3H4, PRMT5, SPECC1, THOC6, PDLIM7, CCT6A, DNAJA3, RTRAF, AGO1, KRT10,
NUCLEOLIN, CBR3, UGDH, TAF15, CDK4, RPS5, RPN1, PCBP1, TF, MTREX, TMOD3, EXOSC4, RPS10, RPL13A, TIMM50, SEC24C, HNRNPUL1, RAB1A, SLC25A4, HNRNPD, SDHB, ATP1A2, CBR1, LEMD3, MCCC2,
APOBEC3B, FTSJ3, DOK7, DKC1, PDXK, RFC2, CYP2C8, EIF6, ATAD3A, FLNA, LGMN, BCLAF1, RPL27, QPCT, EWSR1, MCM3, HNRNPH1, DGAT2L7P, ACTA2, MYO6, RCN2, KRT31, C19orf25, GMFB, HNRNPL,
RPL7A, RPL30, GABARAPL2, EPDR1, GNL3, ANK2, DDX6, BUB3, SOS1, RBM34, DLST, IRGQ, HSPD1, PLOD3, PRDX4, HUWE1, KRT17, SRSF5, IARS1, TSR1, HLA-B, ARPC3, ILF3, SUPT16H, PCMT1,
RBM28, NKRF, H2BC13, H1-0, ILF2, LDHA, SRSF2, RPS6, DDX5, F7, NCOA7, YWHAQ, PRH2, CARM1, KARS1, EPPK1, KRT82, CTPS1, NSMAF, KRT78, JUP, EGFR, TUT4, PFN1, GRWD1,
NOP2, RPLP1, NCBP1, SNRPD1, CHD4, TSLIG3A, ANXA1, PLRG1, DBN1, SNRPG, KRT9, DAP3, TMEM160, CORO1C, BAG4, SNRNP70, XRCC5, PRKCI, HNRNPU, SQSTM1, ENO2, KRT4, ALDH9A1, POLE, LMO7,
ATP5MG, HSPA5, ATP6V1G2, PUF60, WRNIP1, WDR1, MCM5, H1-10, TRIM28, LSM2, CAMK2D, PHGDH, SMARCB1, PRDX6, SRSF1, PPIA, SFPQ, NUP210, DSG4, RANBP2, CCT3, GSTP1, HNRNPAB, COA6, GMPPA,
U2AF1, LLGL1, UPF1, GAR1, CUL3, EIF4A1, CPSF1, PINX1, H2BC9, RAB3GAP2, NOM1, CFL1, TOP1, PPP2R1A
